Organism: Homo sapiens
Source: ChEA3 tissue library, ovary
Content: genes co-expressed with the factor in samples of this tissue

Co-expressed genes (300):
SIRT6 SF3A2 MXD3 RNF126 ATAD3A NCLN DAPK3 PITX1 OXCT2 ABHD17A DOHH CSNK1G2 ATP5F1D RP11-573D15.1 PIEZO1 SGTA PDF PAXX CDT1 G6PC3 SRM NUDC LSM7 DAZAP1 NAA10
DOT1L E2F1 MAP2K2 XRCC3 CD320 FAM50A REXO1 MAP3K11 SMIM45 BASP1 CCDC85B KIFC3 RPUSD3 CENPB RCCD1 STUB1 MON1A NPDC1 RABL6 CACTIN BSG THOP1 TAF6L PKMYT1 PGP
NOC4L TTLL12 RP11-274B21.3 BOP1 YJU2 HR MBD3 MRPL12 PXN E2F4 MLLT1 MRPL23 BAX IFRD2 LMF2 FSTL3 CTB-50L17.10 MFSD12 GAS2L1 ASPHD1 MYDGF CEP131 PRTN3 ZFPM1 SAPCD1
CTD-2021A8.3 NT5C SOCS1 EIF5A PDLIM7 ARHGDIA FBXW5 CLTB SLC16A3 TOMM40 TMEM259 CFD ZNF787 MRPL4 QSOX2 RGS19 AKT1S1 POLR3H EGFL7 AGPAT1 CDC42EP2 FAM229A SAC3D1 LMNB2 TMEM250
HCN2 SNAPC2 PKN3 FANCA RRS1 MZT2B SORBS3 ZMYND19 SCAMP4 RILP SYDE1 PPAN SLX9 CAPN10 RECQL4 TRADD DYNC2I2 RP11-644F5.15 CHMP1A GRWD1 NICOL1 CCDC86 ARHGEF18 NOC2L MMP17
ANTKMT PPDPFL NT5M HMG20B XPO6 TGFB1 RPS6KA4 PHF19 SLC39A3 ADAT3 TUFM CCDC124 TRMU TRABD SNRNP70 SHISAL1 CPLX1 SPINDOC NPRL3 POLR2E MACROD1 WDR5 CLUH HPCAL1 CTU1
PELP1 DPM2 H2AX KPTN TMEM89 RPS15 DVL1 DPP7 CLPP NDOR1 AP3D1 SNAI1P1 TEDC1 PUSL1 TSR3 ADM5 PERM1 LRFN4 MAPK7 WDR18 TRAF2 SSNA1 AC009506.2 FHOD1 PLK1
B3GAT3 UBALD1 EHBP1L1 CLEC11A CNTROB PFN1 RRP1 PNPLA2 GAMT MSH5-SAPCD1 ABCA7 C19orf25 SAFB2 RUVBL2 ENTR1 HES4 TP53I13 MINK1 PPM1G AP2S1 C11orf86 SURF6 ELAC2 TNIP1 CAVIN3
POLE DDX54 GIT1 RP11-577H5.1 VARS1 MAP7D1 ENDOG CLMB HIP1R KIF26A MRPL10 CENPO PDXP MEX3D ESRRA TUBG1 RPS19BP1 EPN1 MRPS2 ZC3H18 SAPCD2 TOP3A NAA80 CITED4 MICALL1
EIF3B MAFG IMPDH1 ANKRD9 TWIST2 HAGHL PARVB TIMM44 EHD1 EMP3 CCDC137 FLYWCH2 CTD-2021A8.2 TRIR CISD3 ADAMTS7P3 CENPT ZSWIM9 ORAI1 SLC22A14 OGFR CDK11B TEAD4 MTA1 SNF8
IER5 TIMM13 DNLZ TMUB1 NLE1 GMPPA BCAR1 CCM2 PTBP1 KYAT1 MTFP1 WNT6 TRAP1 HNRNPM INAFM1 ZNF668 C11orf91 MAP6D1 ARFGAP1 PLA2G12AP1 ARL6IP4 DNM1 BOK DDX56 C8orf58
DRAP1 UCN UBE2S SMOX RP11-350J20.9 GFER BORCS6 HRAS SKOR1 TSPAN4 PACSIN2 TAF15 GATA2 SNAPC5 AC002985.3 SLC52A2 AP1B1 SART1 BBLN GEMIN4 ABHD14B CTD-2139B15.1 ZGPAT MPG BATF3

Transcription factor: KLF16 (KLF transcription factor 16)
